Factor: PCGF1 (polycomb group ring finger 1)
Species: Homo sapiens
Database: ChIP-Atlas target genes
Method: ChIP-seq peaks within 1 kb of the transcription start site, averaged over public experiments; at most 1,000 genes are listed

Genes ranked by mean peak score (1000):
DDX23, IFRD2, ST3GAL2, CLPB, FEM1A, BOD1, ZFYVE19, DNAJC17, HR, CALCOCO1, UNK, UCKL1, H2BC26, H2AC25, MMACHC, CCDC163, TSNAXIP1, RANBP10, HOXB9, ZFYVE1, LRRC10B, JPH3, NME8, PHF12, GSPT1,
VEZF1, CHMP4B, DDX19B, AARS1, TCEA2, ZNF56P, STAU1, UBTF, SAMD1, TMEM115, TLX3, PPRC1, NFIX, GSTA4, ZYX, FAM131B, PATZ1, FAM43B, MTRNR2L8, PPP1R12B, FBXL19, KBTBD6, AP2S1, SMPD3, BRSK1,
ARL4C, PANK4, BANP, NRG2, KBTBD7, KCTD12, TRIM62, HOXB4, ZNF337, PPP1R9B, CNNM1, CALR3, C19orf44, EIF4E3, HOXD10, TMTC3, CEP290, ABTB3, DIPK2A, CEBPA, C1QL1, BRD2, NPRL2, CYB561D2, HHIPL1,
CCDC85C, HOXB5, FAM117A, IER5L, NLGN2, NUDCD1, STK25, ZNF223, THRA, SCNM1, LYSMD1, PRCC, ARHGEF10, NOL4L, CDK5R2, TSSC4, PAX6, TRIM8, H2BC15, H2AC15, KCNK12, SFRP1, AGAP2, STARD10, CAVIN1,
KCNC1, NCAN, MAF, HOXC10, SOX1, MRPS24, EHD1, INA, C3orf80, POGZ, TWIST2, GPANK1, CSNK2B, FZD2, NEFM, USP48, NTN1, SHISA6, SOCS3, SIAH2, TTC33, MAD2L1BP, GTPBP2, PLEKHG4B, PEMT,
ZNF225, MSL1, MTRNR2L2, EXT1, POU3F1, ADCK5, BRINP2, SLC35D3, SALL1, NBPF1, SMARCAL1, PNKD, AAMP, HIKESHI, INVS, ERP44, ZNRF1, CCDC90B, ZNF423, SCN1B, CACNG4, ASPHD2, MRPL28, JAG2, FEZ1,
MEIS1, FOXO6, GPR27, CTU1, LMO1, SP5, TFPT, PRPF31, WIZ, HOXC5, RASD1, FBXL14, LRRC37A3, INAFM2, ZFHX3, ELAVL2, PCP4L1, SOX9, MICOS13, HSD11B1L, WNT3, IFFO2, ZNF514, KCNG3, WDTC1,
GRHL2, GDPD5, NGFR, PAFAH2, CACNA1G, TEC, SIX2, RNF19B, PRKG1, GCH1, RREB1, PAK2, CCND3, NTAN1, TMEM59, TMEM178A, NEUROG1, HSPA1B, C1orf159, RHOB, FHL3, IFTAP, CYP11A1, CRTC2, CNNM2,
DLX1, VASH1, HOXC8, DYNC1I2, SMARCD3, SLC22A31, OTP, SLC35B4, PLAG1, CHCHD7, KCTD1, CTDP1, HOXC13, RHOV, RASA2, PLXNB2, NKX2-1, CCDC146, SHISA2, UBE2QL1, TACC1, RIC8B, MAFF, PURA, CABP1,
NUDT18, KCNMA1, FXYD7, CDCP1, ZNF362, ERICH5, AHCYL2, ARF6, TIMM21, NELFA, FBXO15, NPL, GNG7, FOXC2, FASTKD1, JPT1, CHRNA5, ZNF140, EIF4G3, AHNAK2, SLC16A10, CITED2, GTF2H4, GPRIN2, SRF,
TIGD3, RANGAP1, ONECUT1, ALKBH5, SYT7, KCNJ5, RPGRIP1L, MMP28, FTO, PDGFB, FZD1, CD302, ZCCHC14, PHB1, GLB1L2, FBXO48, APLF, RNF24, PCDHGC4, PCDHAC1, CHST9, EPHB1, DEGS2, UBQLN4, SMAGP,
LAMTOR2, KAT6B, HOXC9, CHST8, ABTB2, NEFH, HTRA2, HAP1, TNFAIP1, SERTM1, MLXIPL, IFT20, FSCN1, B4GALNT1, HOXA7, OTX1, MSI1, SNCB, JPH1, FNDC4, EIF4E1B, WDPCP, MDH1, MAFB, ORMDL3,
NKX3-1, LOC728392, PHLDA2, SLC25A48, CXCL14, FYCO1, SUZ12, NUDT4B, MAPK8IP1, HLA-E, GLS, SAMHD1, CACNA2D2, CCNA1, HOXA5, FAM181B, GALNT18, SESN2, NEFL, ERO1B, ZSWIM5, SNTB2, HOXC4, RFX4, TRMT1L,
SWT1, FUCA1, SNED1, CDK5R1, POLR3D, DMTN, CTDSP2, GLIPR2, RAD51, PNP, SNX18, WHRN, LETM1, LAMA4, ARIH1, LHX6, BCL11A, ST3GAL5, SLC7A5, SAMD5, PCDHGB6, SCN4B, RTN4RL1, AFAP1L1, RPP25L,
CABP7, OXT, BEAN1, MARVELD1, ADAM15, FKBP8, ARHGAP26, SMOC1, PRRT4, PDXDC1, SACK1D, CPNE2, RGS7BP, MAML3, SPNS2, SIK3, INTS9, HMBOX1, HABP4, CTF1, CDC50B, PAQR3, SCAMP5, SCAF1, POMGNT2,
PLAU, ATP6V1C2, FBXW11, UNC79, N4BP2L2, CCN2, PLXNC1, ZNF224, SLC8B1, SEMA3F, COL15A1, UNC5A, SLC16A12, SEC14L6, PLLP, MRPL24, NOG, CAPN15, ZCCHC8, FAM43A, LRIG1, GSN, ACVR1C, TFCP2L1, MAP1LC3A,
ENAH, DNAJC6, FMNL1, SLC24A2, RND1, LRRC43, ELOVL7, TMOD2, SEMA7A, LYSMD2, SPINK2, MAFA, DYNLL2, ADAMTS2, ZNF664-RFLNA, ZNF664, MAP6, HTR1D, FAM89A, CCDC92, RIPOR1, HIC1, ANXA6, ALPL, SLC38A3,
IL17RB, CHDH, TCP11L2, RAP2A, LRRC20, LPAR2, DUSP7, PRR14, DACH1, RTL1, ITGA3, DUS3L, PLK5, HRH1, TMEM178B, SNAI1, SOCS7, SLC4A3, CLSTN2, SLC25A19, RASA4, LGI2, KLHL21, FAM174B, DNAH9,
DIXDC1, B4GAT1, ZFYVE28, LRFN1, KCNK3, CFAP99, ZNF749, PDXK, HBEGF, ANKS1B, TMEM154, SHF, ZNF618, SOX5, SMAD7, PRDM16, MIDEAS, HAND2, SFTPC, LGI3, CCP110, RASSF5, OSBP2, CCNYL1, FLT4,
CASTOR1, CA7, ZNF444, SMOX, REEP6, PCSK4, GTF2IRD1, CLUH, SIRT2, NKX6-3, NFKBIB, MYLIP, CALB1, AMPD3, ZNF878, TRPV4, SLC6A1, STAT1, EFEMP1, CCDC38, ATAD2, AMDHD1, ZNF219, VCPIP1, TMEM253,
SSH2, RELT, PROK2, KIF19, ITGB4, EFCAB5, C8orf44-SGK3, TTC39A, LRFN3, CITED4, SLC6A7, INKA1, FTCDNL1, TMEM171, PLEKHG1, PHF19, NRGN, IGSF21, BMP3, ACOT6, RAB1A, PLCG2, MT1E, SIX5, RASSF2,
PPP2R5B, MARVELD3, KANSL1, BMP7, TRIM25, PAQR9, FAM193A, LIN9, AS3MT, SLC66A3, RGPD8, RGPD6, RGPD5, ECE1, CACNG2, AHDC1, NOTCH2NLA, MAF1, CELF4, ATP8B1, ATP1B2, ZSCAN22, TCF15, CAMK2N1, SLC22A17,
PDE2A, MAGI3, EFHD2, ZYG11A, NRARP, NDRG2, L3MBTL3, POMC, POC1B-GALNT4, PLAC9, GALNT4, DPP4, ANKRD36, ABCC3, SIRPA, RBX1, DISP3, CAPN7, KCNN2, RIIAD1, HOXD11, ASCL4, TMCC3, SLC35F2, PTPA,
HOXA11, DGKZ, CRAT, CNOT1, PABPC1, NAV2, MITF, KCNB1, SNRK, CHST13, ZNF318, GPCPD1, ZNF605, PKDCC, NBPF15, KCNJ4, IRAK2, XPA, TMEM245, SNX30, SLC43A2, KHDRBS2, SLC49A4, SGK3, GRM2,
SNTA1, SMTNL2, SFRP5, SERPINB9, P3H1, FKBP9, CORO2B, C11orf91, APBB2, SOX6, RPP40, PPARD, NUDT4, MED15, LINGO1, KLF6, C11orf58, TSPAN2, PRRX2, DPF3, BTRC, TMEM150C, SYT15, SPOCK1, PURB,
NIN, IGDCC3, GALNT1, DRGX, SHISAL2A, MTARC2, MORF4L1, DNAAF9, PLAAT5, NOP14, GRK4, GRHL1, EPHA2, CD276, TMX4, SLC26A4, CAPN5, ANKLE2, USP33, SGPP1, RFX6, GBX1, CFAP299, SOCS2, SERPINE2,
POR, WIPF3, POGLUT3, MLLT6, STAC2, SANBR, HYKK, DTNB, DNM1, CIZ1, BSPRY, ANO2, THAP12, RTL6, PLEKHF2, HCN3, GVQW3, FOXF2, FBRSL1, ZNF277, TPMT, PHRF1, NAV1, MTARC1, MICB,
KDM1B, IL17RD, IFNL4, EPO, DOCK4, STK17A, RRAD, RAPGEFL1, PRDM8, KIAA1549L, HCRTR1, FLT3, ARHGAP29, IRX5, HMGN1, DLX3, CNPY1, CDK8, UNC93B1, RBM6, RAPGEF4, LYPD6B, KCNH5, EXOC6, COLGALT2,
CDKN2B, TRIM36, CDKL1, LYRM9, HOXA13, FNIP2, FAM171A2, ATXN7L3, ABCC5, SLC25A24, PEX26, MAST4, HOXA4, FRAT1, FAAH, TLK2, RGPD2, RGPD1, PPP1R1A, KMT2D, HOXC11, DNAJC25-GNG10, DNAJC25, ADAMTS20, XKR8,
THBS4, SP1, PIK3CD, NCLN, KCNA2, GADD45B, FZD4, EYA1, PLA2G7, MKNK2, JAM3, HOXB2, CLCF1, B2M, ZNF821, ZNF443, SP7, KCNMB4, HAAO, ELOVL4, DPY19L4, MTURN, KCNG1, CDH6, B3GNT4,
ARMH4, ADRA1D, WNT9A, PAK6, GGA1, SNPH, MEX3A, LOXL1, LMNA, H2AX, GLTPD2, AQP5, ZNF823, USP2, SEPTIN8, PDLIM2, LPGAT1, FOXJ2, EGR1, DSE, TNFRSF10D, SNX22, RELL1, RASGRF2, PLPPR1,
PHLDA3, PHC2, PAG1, NTM, LINC02210-CRHR1, LAMC3, IKZF4, ZNF32, WBP1, USF3, TOR3A, TMPRSS2, PSD2, MMP2, HMCES, FITM2, CALM1, C2CD4A, VAPA, TOMM20L, TLL1, TESK2, RAB3B, NKX2-4, EGFR,
BTG2, UBE2O, SUSD3, RABGEF1, MXI1, KCNQ3, GRAMD1B, EFCAB13, CRYGN, CLVS2, ANO10, AKAP12, ADAMTS15, ABHD5, AANAT, THBS1, TAFA2, SNX17, PLK3, PLEKHH2, PHF7, NPAS1, MPI, HSPB1, EIF2B4,
CPSF1, BAP1, ZNF112, LAYN, DBNDD2, ABCF2, ZNF469, SLC40A1, SH3BP2, RHBG, PUS1, PTPRE, MAPK9, KNDC1, IGFBPL1, EFR3B, C1QL3, ARPIN-AP3S2, ARPIN, VDR, HPCAL1, H1-10, GRB10, PRICKLE1, MEAF6,
MAX, LOC102724488, IHH, CYTH1, BOLA1, TNFSF12-TNFSF13, TNFSF12, SRD5A3, SLC6A3, SH3GL2, PIGH, LARS1, IFNAR2, GAA, FBXL20, DLEU7, ABHD14B, ABHD14A-ACY1, ABHD14A, SEPTIN9, SELENOM, RNF122, PRNP, PRDM13, PPT1,
PNMT, MIGA2, KMT2B, IFNGR2, GMPS, CEP131, ASTN1, ACTL6B, TMEM132D, TARS3, SOCS5, SEPTIN4, POPDC3, PLD2, NRG3, MATCAP1, FBLIM1, CHD7, CDC42EP1, ZNF341, SLC10A4, SDC4, P3H2, MTUS1, ISOC1,
DNAJC1, ZNF658, TSPAN13, SLC4A8, NT5C2, LHFPL3, GOLGA8A, GALNT6, FAAP20, ERICH2, DEPTOR, CRYBG1, CDKN2C, CBX4, AIFM2, TEAD1, STX1A, PADI2, HES6, GPR139, FREM2, SV2B, RYR2, MYO18A, LRP4,
KCNAB1, HACD2, C4orf36, BDNF, ABLIM1, TMEM221, TLR2, STIMATE-MUSTN1, STIMATE, RAB38, HELT, GNB5, CHST6, VEGFA, TNFRSF11A, SYT12, ST14, SCUBE3, MYCL, LRRC73, ITGA7, IGSF11, IGFBP5, GRIK3, FAM131C,
DDIT4L, C11orf96, ZNF500, ROM1, RAB30, MSI2, IL6ST, IER5, EML3, ACOT1, TAB2, RET, MXD4, KANK4, AVPI1, ALKAL1, ADAMTS8, TMBIM1, SLC25A29, RPL15, PRSS23, PHF13, NKIRAS1, H6PD, CNIH3,
CCBE1, ANKRD54, ANKRD13D, UBE2L3, TRIM47, TNFRSF10A, RIMBP3C, RIMBP3B, RCSD1, RAB6A, PDE4B, NSD2, NFIB, KLHL5, COX5A, ATP8A2, AGTR1, RASL10B, PGM1, PCYT2, NEXN, HSPA1A, ATOSB, DLEC1, CD164L2
